Organism: Rattus norvegicus
Source: Rat Genome Database disease ontology annotations
Evidence codes: ISO sequence orthology

Genes annotated directly (1):
- Mccc2 (methylcrotonyl-CoA carboxylase subunit 2): ISO from CTD; ISO from OMIM; ISO from ClinVar PMID:11170888

Disease: 3-methylcrotonyl-CoA carboxylase 2 deficiency
A 3-Methylcrotonyl-CoA carboxylase deficiency that has material basis in homozygous or compound heterozygous mutation in the gene encoding the beta subunit of 3-methylcrotonyl-CoA carboxylase on chromosome 5q13.
Identifier: DOID:0080580
Synonyms: 3 alpha methylcrotonyl-coa carboxylase 2 deficiency; 3 alpha methylcrotonylglycinuria 2; 3-methylcrotonylglycinuria II; MCC2D; MCC2 deficiency; MCCC2-RELATED DISORDER
Parent terms: is a 3-methylcrotonyl-CoA carboxylase deficiency
